Organism: Saccharomyces cerevisiae S288C
Source: Alliance of Genome Resources disease annotations
Evidence codes: IEA electronic annotation

Associated genes (7):
- SSA3 (Hsp70 family ATPase SSA3): implicated via orthology, IEA based on HSPA8 (Hsa)
- CTT1 (catalase T): implicated via orthology, IEA based on Cat (Rno)
- CTA1 (catalase A): implicated via orthology, IEA based on Cat (Rno)
- SSA2 (Hsp70 family chaperone SSA2): implicated via orthology, IEA based on HSPA8 (Hsa)
- SSA1 (Hsp70 family ATPase SSA1): implicated via orthology, IEA based on HSPA8 (Hsa)
- SSA4 (Hsp70 family chaperone SSA4): implicated via orthology, IEA based on HSPA8 (Hsa)
- HMX1 (Hmx1p): implicated via orthology, IEA based on Hmox1 (Rno)

Further genes annotated to more specific terms (8):
MET13, MET12, ZWF1, HOS1, PEP4, TIF4631, TIF4632, NPL3

Disease: renal hypertension
Persistent high BLOOD PRESSURE due to KIDNEY DISEASES, such as those involving the renal parenchyma, the renal vasculature, or tumors that secrete RENIN.
Identifier: DOID:1073
Parent terms: is a secondary hypertension; is a kidney disease
Child terms with annotated genes: nephrosclerosis (2); renovascular hypertension (6)
